# L-tyrosine binding

Organism: Canis lupus familiaris
Source: Gene Ontology annotations
Aspect: molecular function
Evidence codes: IEA electronic annotation

Binding to L-tyrosine, 2-amino-3-(4-hydroxyphenyl)propanoic acid.

Genes annotated directly (1):
- GPR143 (G protein-coupled receptor 143): enables, IEA

Identifier: GO:0072545
Synonyms: L-Tyr binding
Parent terms: is a amino acid binding; is a carboxylic acid binding; is a cation binding
